FGFR1 (fibroblast growth factor receptor 1)
Homo sapiens, KEA3, PIPs library

Content: binding partners predicted by PIPs

Interacting proteins (24):
AXL, CBL, CBLB, CSF1R, CTTN, DOK1, EFNA1, EFNA3, EFNB2, EFNB3, EPHA2, FLT3, GRB2, KHDRBS1, PDGFRB, PRKCI, SH3KBP1, SHC3, SOS1, SYK, TIMP1, WAS, WASL, ZAP70
